RD
Homo sapiens, Harmonizome dataset CCLE Cell Line Gene Mutation Profiles

Set type: cell line
Association: gene-cell line associations by mutation of gene in cell line
Measurement: gene mutation by hybrid capture sequencing

Genes (83):
- NF1 (neurofibromin 1)
- ADAM28 (ADAM metallopeptidase domain 28)
- ALPK1 (alpha kinase 1)
- RUNX2 (RUNX family transcription factor 2)
- NRAS (NRAS proto-oncogene, GTPase)
- CREB3L2 (cAMP responsive element binding protein 3 like 2)
- MLH1 (mutL homolog 1)
- GLYAT (glycine-N-acyltransferase)
- NCAPD3 (non-SMC condensin II complex subunit D3)
- ALPK2 (alpha kinase 2)
- MAP3K19 (mitogen-activated protein kinase kinase kinase 19)
- MUSK (muscle associated receptor tyrosine kinase)
- DDR2 (discoidin domain receptor tyrosine kinase 2)
- TTN (titin)
- NR1H2 (nuclear receptor subfamily 1 group H member 2)
- MAML3 (mastermind like transcriptional coactivator 3)
- RECQL4 (RecQ like helicase 4)
- PLCG2 (phospholipase C gamma 2)
- AKAP9 (A-kinase anchoring protein 9)
- ATM (ATM serine/threonine kinase)
- CHD1 (chromodomain helicase DNA binding protein 1)
- FOXP1 (forkhead box P1)
- CEP43 (centrosomal protein 43)
- ACACA (acetyl-CoA carboxylase alpha)
- PRKDC (protein kinase, DNA-activated, catalytic subunit)
- NPR1 (natriuretic peptide receptor 1)
- MAPKAPK3 (MAPK activated protein kinase 3)
- NEXMIF (neurite extension and migration factor)
- PKHD1 (PKHD1 ciliary IPT domain containing fibrocystin/polyductin)
- TLK1 (tousled like kinase 1)
- NEK3 (NIMA related kinase 3)
- STK25 (serine/threonine kinase 25)
- LRP2 (LDL receptor related protein 2)
- CLTCL1 (clathrin heavy chain like 1)
- TOPBP1 (DNA topoisomerase II binding protein 1)
- PAX3 (paired box 3)
- KLK7 (kallikrein related peptidase 7)
- PIK3C2G (phosphatidylinositol-4-phosphate 3-kinase catalytic subunit type 2 gamma)
- MLLT6 (MLLT6, PHD finger containing)
- MASTL (microtubule associated serine/threonine kinase like)
- STAT5B (signal transducer and activator of transcription 5B)
- OBSCN (obscurin, cytoskeletal calmodulin and titin-interacting RhoGEF)
- CARD10 (caspase recruitment domain family member 10)
- RIPK4 (receptor interacting serine/threonine kinase 4)
- GUCY2C (guanylate cyclase 2C)
- INSR (insulin receptor)
- MAP3K1 (mitogen-activated protein kinase kinase kinase 1)
- NFIA (nuclear factor I A)
- ZNF423 (zinc finger protein 423)
- DIP2C (DIP2 acetate--CoA ligase C (putative))
- MAP3K14 (mitogen-activated protein kinase kinase kinase 14)
- BRD2 (bromodomain containing 2)
- EP300 (EP300 lysine acetyltransferase)
- RASGRF1 (Ras protein specific guanine nucleotide releasing factor 1)
- MYT1 (myelin transcription factor 1)
- ADGRG4 (adhesion G protein-coupled receptor G4)
- NCOA3 (nuclear receptor coactivator 3)
- PHKG1 (phosphorylase kinase catalytic subunit gamma 1)
- SRF (serum response factor)
- ILK (integrin linked kinase)
- CDK11B (cyclin dependent kinase 11B)
- KSR1 (kinase suppressor of ras 1)
- CHL1 (cell adhesion molecule L1 like)
- LDLR (low density lipoprotein receptor)
- TMEM123 (transmembrane protein 123)
- PRKCG (protein kinase C gamma)
- STK31 (serine/threonine kinase 31)
- ISG15 (ISG15 ubiquitin like modifier)
- ERLIN2 (ER lipid raft associated 2)
- MYO18B (myosin XVIIIB)
- TCF21 (transcription factor 21)
- GRIA3 (glutamate ionotropic receptor AMPA type subunit 3)
- HNF1A (HNF1 homeobox A)
- TP53 (tumor protein p53)
- PDE4DIP (phosphodiesterase 4D interacting protein)
- NCAM1 (neural cell adhesion molecule 1)
- NEK1 (NIMA related kinase 1)
- RCBTB2 (RCC1 and BTB domain containing protein 2)
- PTK2B (protein tyrosine kinase 2 beta)
- FLT4 (fms related receptor tyrosine kinase 4)
- NUP210 (nucleoporin 210)
- VEGFC (vascular endothelial growth factor C)
- ETV4 (ETS variant transcription factor 4)
